Gene set: transforming growth factor beta type ii receptor homodimeric complex
Species: Homo sapiens
Database: Harmonizome dataset COMPARTMENTS Text-mining Protein Localization Evidence Scores
Description: A receptor complex that consists of two transforming growth factor beta (TGF-beta) type II receptor monomers. TGF-beta type II receptor dimers form in the presence or absence of ligand, and upon ligand binding can associate with TGF-beta type I receptor dimers. (Gene Ontology, GO_0070019)
Set type: cellular component
Association: protein-cellular component associations from automated text-mining of biomedical literature
Measurement: association by text-mining

Genes (26):
- TGFBR2 (transforming growth factor beta receptor 2)
- TGFB1 (transforming growth factor beta 1)
- TGFBR1 (transforming growth factor beta receptor 1)
- SMAD4 (SMAD family member 4)
- ZFYVE9 (zinc finger FYVE-type containing 9)
- FCGR2B (Fc gamma receptor IIb)
- TGFB3 (transforming growth factor beta 3)
- SMAD2 (SMAD family member 2)
- SLC5A5 (solute carrier family 5 member 5)
- TPO (thyroid peroxidase)
- CLU (clusterin)
- FCGR2A (Fc gamma receptor IIa)
- ABL1 (ABL proto-oncogene 1, non-receptor tyrosine kinase)
- RUNX1 (RUNX family transcription factor 1)
- SERPINE1 (serpin family E member 1)
- TGFB2 (transforming growth factor beta 2)
- MECOM (MDS1 and EVI1 complex locus)
- ELN (elastin)
- FCGR1A (Fc gamma receptor Ia)
- CMA1 (chymase 1)
- FBN1 (fibrillin 1)
- PTGS2 (prostaglandin-endoperoxide synthase 2)
- LEPR (leptin receptor)
- LRP2 (LDL receptor related protein 2)
- BRCA2 (BRCA2 DNA repair associated)
- CD59 (CD59 molecule (CD59 blood group))
